Etomidate
Homo sapiens, Harmonizome dataset CTD Gene-Chemical Interactions

The ethyl ester of 1-[(1R)-1-phenylethyl]-1H-imidazole-5-carboxylic acid. It is an intravenous general anaesthetic with no analgesic activity. (Chemical Entities of Biological Interest Ontology, CHEBI_4910)

Link: http://ctdbase.org/detail.go?type=chem&acc=D005045
Set type: chemical
Association: gene-chemical associations by manual literature curation
Measurement: association by literature curation

Genes (7):
CACNA1I, CYP11B1, GABRA1, GABRA5, GABRB2, GABRB3, GABRG2
